Granulomatosis
Homo sapiens, DisGeNET, all sources

UMLS: C0521173
Class: Disease or Syndrome

Score 0.1 to 0.3 (9):
- CTLA4 (cytotoxic T-lymphocyte associated protein 4)
- CYBA (cytochrome b-245 alpha chain)
- CYBB (cytochrome b-245 beta chain)
- HLA-DPA1 (major histocompatibility complex, class II, DP alpha 1)
- HLA-DPB1 (major histocompatibility complex, class II, DP beta 1)
- NCF2 (neutrophil cytosolic factor 2)
- PRTN3 (proteinase 3)
- PTPN22 (protein tyrosine phosphatase non-receptor type 22)
- NCF1 (neutrophil cytosolic factor 1)

Score below 0.1, mostly text-mined (5):
NOD2 IL17A TNF SMUG1 BTNL2
